# Mitochondrial calcium ion transport

Organism: Rattus norvegicus
Source: Reactome, Enrichment Map gene sets
Note: members projected from human orthologs

Genes (17):
Maip1, Slc8b1, Smdt1, Afg3l2, Pmpcb, Mcu, Micu2, Stoml2, Micu3, Pmpca, Parl, Micu1, Yme1l1, Phb2, Phb1, Mcub, Spg7

Identifier: 10186847
